spermatogenic failure 37
Rattus norvegicus, Rat Genome Database disease ontology annotations

A spermatogenic failure characterized by multiple morphologic abnormalities of the flagella, asthenoteratozoospermia, and infertility that has material basis in homozygous or compound heterozygous mutation in the TTC21A gene on chromosome 3p22.2.

Identifier: DOID:0111927
Synonyms: SPGF37
Parent terms: is a autosomal recessive disease; is a spermatogenic failure
Evidence codes: ISO sequence orthology

Genes annotated directly (1):
- Ttc21a (tetratricopeptide repeat domain 21A): ISO from OMIM; ISO from ClinVar PMID:25741868
